SV2B (Homo sapiens): relations recorded in MSigDB transcription factor motif sets

SV2B has its expression controlled by ATF4; CEBPA; JUN; MAFG; MAZ; MYOG; NFE2; NR3C1; STAT3; TCF3; ZBTB14.